GO term: mannan biosynthetic process
Species: Arabidopsis thaliana
Database: Gene Ontology annotations
Description: The chemical reactions and pathways resulting in the formation of mannan, the main hemicellulose of soft (coniferous) wood, made up of D-mannose, D-glucose and D-galactose.
Identifier: GO:0046354
Synonyms: mannan anabolism; mannan biosynthesis; mannan formation; mannan synthesis
Parent terms: is a mannan metabolic process; is a cell wall polysaccharide biosynthetic process
Aspect: biological process
Evidence codes: IMP mutant phenotype

Genes annotated directly (2):
- MSR1 (O-fucosyltransferase family protein): involved in, IMP PMID:22966747
- MSR2 (O-fucosyltransferase family protein): involved in, IMP PMID:22966747
